Organism: Mus musculus
Source: MSigDB 2026.2.Mm, Mammalian Phenotype Ontology

Members (10):
Tap2, Tap1, Lat, Itpkb, Lig4, Cd8a, B2m, Dclre1c, Cd3e, Zap70

Gene set: MP_ABSENT_CD8_POSITIVE_ALPHA_BETA_T_CELLS
lack of the set of single-positive T cells that express CD8 on their surface
Exact source: MP:0000727
